Organism: Rattus norvegicus
Source: Rat Genome Database disease ontology annotations
Evidence codes: ISO sequence orthology

Genes annotated directly (4):
- Il1b (interleukin 1 beta): treatment, ISO PMID:1331350
- Nat2 (N-acetyltransferase 2): ISO PMID:10739170
- Il1rn (interleukin 1 receptor antagonist): ISO PMID:8698137
- Csf3 (colony stimulating factor 3): treatment, ISO PMID:15785251; ISO PMID:8935143

Further genes annotated to more specific terms (22):
Abcb1a, Abcc2, Ace, Cyp2c79, Cyp3a9, Dpyd, Ercc1, Ercc2, Ercc6, Fcgr3a, Gstp1, Gstt1, Il1a, Itpa, Mbl2, Mdm2, Pold1, RT1-Bb, Slco1b2, Sod2, Tp53, Ugt1a1

Disease: Drug-Induced Agranulocytosis
Agranulocytosis related to ingestion of a specific medication (e.g.:clozapine). 
Identifier: DOID:9001142
Parent terms: is a Drug-Induced Leukopenia; is a Acquired Agranulocytosis
Child terms with annotated genes: Drug-induced Neutropenia (23)
